Organism: Homo sapiens
Source: Enrichr library Rummagene transcription factors
Set type: gene sets mined from supplementary tables of open-access papers
Resource: https://rummagene.com/

Genes (16):
- ABCA6 (ATP binding cassette subfamily A member 6)
- ACVR1 (activin A receptor type 1)
- ARID5B (AT-rich interaction domain 5B)
- CELF3 (CUGBP Elav-like family member 3)
- DENND5B (DENN domain containing 5B)
- FOXN3 (forkhead box N3)
- FURIN (furin, paired basic amino acid cleaving enzyme)
- ISLR2 (immunoglobulin superfamily containing leucine rich repeat 2)
- KANSL1L (KAT8 regulatory NSL complex subunit 1 like)
- LNX1 (ligand of numb-protein X 1)
- NHS (NHS actin remodeling regulator)
- PPM1D (protein phosphatase, Mg2+/Mn2+ dependent 1D)
- RNF141 (ring finger protein 141)
- SETBP1 (SET binding protein 1)
- SOX12 (SRY-box transcription factor 12)
- SYNPO2 (synaptopodin 2)

Set: PMC7940623-41467 2021 21725 MOESM11 ESM.xlsx-Extended Data Table 9 regulons-FOXN3 Extended FOXN3
Study: PMC7940623
